Organism: Homo sapiens
Source: Harmonizome dataset GO Biological Process Annotations
Set type: biological process
Association: gene-biological process associations from curated gene annotations
Measurement: association by literature curation

Genes (6):
- HLA-G (major histocompatibility complex, class I, G)
- CTSS (cathepsin S)
- B2M (beta-2-microglobulin)
- HLA-F (major histocompatibility complex, class I, F)
- HLA-E (major histocompatibility complex, class I, E)
- LNPEP (leucyl and cystinyl aminopeptidase)

Set: antigen processing and presentation of exogenous peptide antigen via mhc class i, tap-independent
The process in which an antigen-presenting cell expresses a peptide antigen of exogenous origin on its cell surface in association with an MHC class I protein complex following intracellular transport via a pathway not requiring TAP (transporter associated with antigen processing). The peptide is typically a fragment of a larger exogenous protein which has been degraded within the cell. Class I here refers to classical class I molecules. (Gene Ontology, GO_0002480)
Link: http://amigo.geneontology.org/amigo/term/GO:0002480
